Organism: Homo sapiens
Source: DISEASES (Jensen lab), knowledge channel; confidence from 1 to 5

Genes annotated directly: confidence 5, MedlinePlus | confidence 4, UniProtKB-KW (10):
- COL17A1 (collagen type XVII alpha 1 chain)
- LAMB3 (laminin subunit beta 3)
- ITGA6 (integrin subunit alpha 6)
- KRT5 (keratin 5)
- LAMA3 (laminin subunit alpha 3)
- KRT14 (keratin 14)
- PLEC (plectin)
- LAMC2 (laminin subunit gamma 2)
- COL7A1 (collagen type VII alpha 1 chain)
- ITGB4 (integrin subunit beta 4)

Genes annotated directly: confidence 4, UniProtKB-KW (6):
- CD151 (CD151 molecule (Raph blood group))
- DSP (desmoplakin)
- DST (dystonin)
- EXPH5 (exophilin 5)
- ITGA3 (integrin subunit alpha 3)
- KLHL24 (kelch like family member 24)

Further genes annotated to more specific terms (2):
HLA-B, FERMT1

Term: vesiculobullous skin disease
A bullous skin disease that is characterized by fluid filled blisters.
Identifier: DOID:2731
Synonyms: Vesicular Skin Disease; Vesicular Skin Diseases; Vesiculobullous Dermatoses; vesiculobullous skin diseases
Parent terms: is a bullous skin disease
Child terms with annotated genes: erythema multiforme (1); epidermolysis bullosa (17); Blister (1)
